Set: abnormal lymph node size
Species: Mus musculus (genes given as human orthologs)
Database: Harmonizome dataset MPO Gene-Phenotype Associations
Description: deviation from the normal lymph node size (Mammalian Phenotype Ontology, MP_0000701)
Link: http://www.informatics.jax.org/searches/Phat.cgi?id=MP:0000701
Set type: phenotype
Association: gene-phenotype associations from phenotyping studies of knockout mice
Measurement: association by various assays depending on phenotype

Genes (151):
ANK1, ATM, B3GNT5, BCL2, BCL3, BHLHE40, BIRC3, BST2, CACNB4, CARD11, CBL, CCR7, CCRL2, CD200, CD247, CD3G, CD40LG, CDKN1A, CDKN2B, CDKN2C, CEBPB, CEBPE, CHD2, CISH, CLEC10A,
CORO1A, CTLA4, CTSV, CXCR2, CYLD, CYP27B1, CYTIP, DCLRE1C, DEF6, DOCK2, EEF1A2, ESR2, FAS, FASLG, FCGR2B, FLT3, FLT3LG, FOXC2, FOXN1, FOXO3, FOXP3, FPR2, FZD9, GALNT1, GIMAP1-GIMAP5,
HLA-DQA1, HMOX1, HPRT1, ICOS, IGHM, IKZF1, IL15, IL15RA, IL2, IL2RA, IL2RB, IL2RG, IL34, IL6ST, IL7, IL7R, INPP5D, IRF2, IRF4, IRF8, ITGAL, ITGB2, JAK3, KCNE2, KMT2E,
LAT, LBR, LCP2, LYN, MARK2, MCM4, MEFV, MGAT2, MSMB, MUC2, MYC, NCKAP1L, NEDD9, NFATC2, NFATC3, NFE2L2, NFKB1, NFKB2, NFKBIZ, NLK, NLRP3, PDCD1LG2, PELI1, PIK3CD, PKP3,
PLCD1, PLG, PRKCD, PRKCH, PRKDC, PTEN, PTPN2, PTPN22, PTPRC, PTPRCAP, RAG2, RASGRP1, RASSF5, RC3H1, REL, SATB1, SELL, SGPL1, SH2B3, SH3BP2, SIT1, SLC29A3, SLC35C1, SMAD3, SNORD50A,
SNORD50B, SPTA1, TANK, TBXA2R, TGFB1, TLR4, TNF, TNFRSF13B, TNFSF12, TNFSF13B, TNFSF15, TNIP1, TNS2, TP63, TRAF3IP2, TRAT1, TREX1, TRIM21, UNG, XRCC5, XRCC6, ZAP70, ZBTB46, ZC3H12A, ZEB1,
ZFP36
